Nitrosomonas eutropha C91: curated Gene Ontology annotations
Source: UniProt-GOA
Evidence codes: ISS sequence or structural similarity

glycerol kinase activity (molecular function, GO:0004370)
- glpK (Glycerol kinase): enables, ISS

protein homodimerization activity (molecular function, GO:0042803)
- hemF (Oxygen-dependent coproporphyrinogen-III oxidase): enables, ISS

glycerol metabolic process (biological process, GO:0006071)
- glpK: involved in, ISS
